# cellular response to type II interferon

Organism: Gallus gallus
Source: Gene Ontology annotations
Aspect: biological process
Evidence codes: IEA electronic annotation; ISS sequence or structural similarity

Any process that results in a change in state or activity of a cell (in terms of movement, secretion, enzyme production, gene expression, etc.) as a result of an interferon-gamma stimulus. Interferon gamma is the only member of the type II interferon found so far.

Genes annotated directly (1):
- IRF8 (interferon regulatory factor 8): involved in, ISS; IEA

Genes annotated directly: involved in, IEA (12):
AQP4, CALM1, CD200, DAPK1, EPRS, GAPDH, PDE12, PIM1, RPS6KB1, SLC26A6, STAT1, TLR4

Further genes annotated to more specific terms (5):
- INFG (interferon gamma)
- IRF1 (interferon regulatory factor 1)
- STAT4 (signal transducer and activator of transcription 4)
- JAK1 (Janus kinase 1)
- TYK2 (tyrosine kinase 2)

Identifier: GO:0071346
Synonyms: cellular response to immune interferon
Parent terms: is a response to type II interferon; is a cellular response to cytokine stimulus
Child terms with annotated genes: type II interferon-mediated signaling pathway (6)
